LY6G6E (Homo sapiens): relations recorded in MSigDB transcription factor motif sets

LY6G6E has its expression controlled by CDX2; FOXA1; FOXO4; LEF1; MAZ; REPIN1; TCF4; VSX1.